# MRGPRG-AS1

Organism: Homo sapiens
Source: Enrichr library lncHUB lncRNA Co-Expression
Set type: genes whose expression correlates most with the named gene across public RNA-seq samples
Resource: https://amp.pharm.mssm.edu/lnchub/

Genes (100):
ARMC3 B9D2 C10orf95 C11orf16 C21orf58 CAPSL CCDC116 CCDC157 CCDC188 CCDC33 CCNO CDHR4 CDK2AP2 CFAP107 CFAP144 CFAP157 CFAP161 CFAP184 CFAP276 CFAP298 CFAP45 CFAP73 CFAP77 CFAP90 CFAP99
CIMIP2A CIMIP2C CROCC2 CRYBB2 DNAAF3 DNAI1 DNAI2 DNAJB13 DPCD DRC10 DRC7 DYDC1 DYNLT1 ENO4 ERVV-1 EYA2 FOXJ1 FOXN4 GARIN5A GTF3C5 H1-8 HOXB6 HSPBP1 IL17C ISL2
KCNK18 KRT28 KRTAP2-3 LRRC18 LRRC43 LRRC46 LRRC71 M1AP MORN5 MRGPRE MRGPRG NPHP4 NUDC ODAD1 OR5AU1 OTUB1 PIERCE1 POLR2I RBM14-RBM4 RBM38 RBM4 RBP1 RFXANK RIBC1 RIBC2
RNF183 ROPN1L RPSA RSPH1 RUVBL2 SAC3D1 SBK1 SNRPA SOX17 TAS2R16 TEKT1 TEKT2 TEKT4 TEX48 TIMCC TNNI3 TUBA4B TUBB4B VAX1 WDR38 WDR54 WRAP53 ZMYND10 ZNHIT2 ZSCAN5A
